Organism: Homo sapiens
Source: TransmiR v3, literature

Regulated microRNAs, direction not stated (3):
- hsa-mir-1274a: PMID 23154181
- hsa-mir-1274b: PMID 23154181
- hsa-mir-720: PMID 23154181

Transcription factor: SKIL (SKI like proto-oncogene)
